# Stathmins (STMN)

Organism: Homo sapiens
Source: HGNC gene groups

Stathmin 1/oncoprotein 18, also known as STMN1, is a highly conserved 17 kDa protein. Its function as an important regulatory protein of microtubule dynamics has been well-characterized. Eukaryotic microtubules are one of three major components of the cell's cytoskeleton. They are highly dynamic structures that continuously alternate between assembly and disassembly. Stathmin performs an important function in regulating rapid microtubule remodeling of the cytoskeleton in response to the cell's needs. Microtubules are cylindrical polymers of α,β-tubulin. Their assembly is in part determined by the concentration of free tubulin in the cytoplasm.   At low concentrations of free tubulin, the growth rate at the microtubule ends is slowed and results in an increased rate of depolymerization (disassembly). References: PMID:25449700.

Members (4):
- STMN1 (stathmin 1)
- STMN4 (stathmin 4)
- STMN2 (stathmin 2)
- STMN3 (stathmin 3)

Identifier: HGNC group 1138
